Limb Deformities, Congenital
Homo sapiens, Harmonizome dataset HuGE Navigator Gene-Phenotype Associations

Set type: phenotype
Association: gene-phenotype associations by automated GWAS curation
Measurement: genetic association by text-mining

Genes (51):
ADRB2, BHMT, CAPN10, CHD7, COL9A1, COL9A2, COL9A3, COMP, CTNNB1, CYP26A1, CYP26B1, EN1, EPPK1, F2, F5, FGF10, FGF4, FGF8, GDF5, GNB3, GPR35, GREM1, GSTM1, GSTT1, HIF1A,
HOXD13, ITGA2, LTA, MATN3, MTHFR, MTRR, NAT1, NAT2, NOS3, NPPA, PARP10, PCSK5, PLEC, RECQL4, SALL4, SELE, SERPINE1, SHH, SLC26A2, SPATA17, TBX3, TBX5, TCN2, TNF, VEGFA,
WNT7A
